# pulmonary artery hypoplasia

Organism: Mus musculus
Source: Mouse Genome Informatics, Mammalian Phenotype annotations of single-gene genotypes

decrease in the number of normal cells in normal arrangement in the pulmonary artery, typically resulting in decreased size

Genes whose perturbation gives this phenotype (21):
- Epas1 (endothelial PAS domain protein 1): Epas1<tm1.1Fsl>/Epas1<tm1.1Fsl> PMID:23640890
- Kif7 (kinesin family member 7): Kif7<b2b2254Clo>/Kif7<b2b2254Clo>
- Dnah11 (dynein, axonemal, heavy chain 11): Dnah11<avc4>/Dnah11<avc4> PMID:20511334
- Lama5 (laminin, alpha 5): Lama5<b2b2966.1Clo>/Lama5<b2b2966.1Clo>
- b2b2966Clo: b2b2966Clo/b2b2966Clo
- Tbc1d32 (TBC1 domain family, member 32): Tbc1d32<b2b2284Clo>/Tbc1d32<b2b2284Clo>
- b2b2140Clo: b2b2140Clo/b2b2140Clo
- Gja5 (gap junction protein, alpha 5): Gja5<tm1Paul>/Gja5<tm1Paul> PMID:12842919
- b2b134Clo: b2b134Clo/b2b134Clo
- Bmp10 (bone morphogenetic protein 10): Bmp10<b2b2711Clo>/Bmp10<b2b2711Clo>
- b2b1827Clo: b2b1827Clo/b2b1827Clo
- Wnt5a (WNT family member 5A): Wnt5a<b2b3077.1Clo>/Wnt5a<b2b3077.1Clo>
- b2b1249Clo: b2b1249Clo/b2b1249Clo
- b2b246Clo: b2b246Clo/b2b246Clo
- b2b2025.2Clo: b2b2025.2Clo/b2b2025.2Clo
- b2b520Clo: b2b520Clo/b2b520Clo
- b2b2025Clo: b2b2025Clo/b2b2025Clo
- Tgfb2 (transforming growth factor, beta 2): Tgfb2<tm1Doe>/Tgfb2<tm1Doe> PMID:11390347
- Cplane1 (ciliogenesis and planar polarity effector 1): Cplane1<b2b012Clo>/Cplane1<b2b012Clo>
- b2b3077Clo: b2b3077Clo/b2b3077Clo
- Dnah5 (dynein, axonemal, heavy chain 5): Dnah5<b2b2395Clo>/Dnah5<b2b2395Clo>

Identifier: MP:0010460
Synonyms: hypoplastic main pulmonary artery; pulmonary arterial hypoplasia
Parent terms: is a abnormal pulmonary artery morphology
